Structure: embryonic dorsal sensory organ precursor cluster
Species: Drosophila melanogaster
Database: Alliance of Genome Resources curated wild-type expression
Description: A cluster of sensory organ precursor cells located dorsally in an embryonic segment (Ghysen et al., 1986).
Identifier: FBbt:00059182
Parent terms: is a peripheral nervous system precursor cluster
Child terms with annotated genes: embryonic thoracic dorsal sensory organ precursor cluster (3); embryonic abdominal dorsal sensory organ precursor cluster (2)

Genes expressed here (1):
- spir (spire): (embryonic stage 14, RNA in situ) PMID:22129300

Further genes annotated to more specific terms (4):
pdm2, ham, ap, nub
